# fetal akinesia deformation sequence syndrome 4

Organism: Drosophila melanogaster
Source: Alliance of Genome Resources disease annotations
Evidence codes: IEA electronic annotation

A fetal akinesia deformation sequence that has material basis in homozygous or compound heterozygous mutation in the NUP88 gene on chromosome 17p13.2.

Associated genes (1):
- mbo (members only): implicated via orthology, IEA based on NUP88 (Hsa)

Identifier: DOID:0111379
Synonyms: FADS4; fetal akinesia deformation sequence 4; NUP88-RELATED CONDITION
Parent terms: is a autosomal recessive disease; is a fetal akinesia deformation sequence syndrome
